Organism: Homo sapiens
Source: Probes & Drugs

Targets (23):
- SLC6A2 (solute carrier family 6 member 2): biochemical pActivity 5.68
- CHRM1 (cholinergic receptor muscarinic 1): cellular pActivity 5.64
- GUCY1B1 (guanylate cyclase 1 soluble subunit beta 1): biochemical pActivity 5.99
- KDM4E (lysine demethylase 4E): biochemical pActivity 4.8
- PTGS1 (prostaglandin-endoperoxide synthase 1): inhibitor; drug target
- CHRM2 (cholinergic receptor muscarinic 2): biochemical pActivity 5.48
- CYP2D6 (cytochrome P450 family 2 subfamily D member 6 (gene/pseudogene)): biochemical pActivity 5.1
- SLC6A4 (solute carrier family 6 member 4): biochemical pActivity 5.09
- SLC6A3 (solute carrier family 6 member 3): biochemical pActivity 6.95
- ADRA1A (adrenoceptor alpha 1A): cellular pActivity 4.72
- GUCY1A1 (guanylate cyclase 1 soluble subunit alpha 1): biochemical pActivity 5.99
- FBXO3 (F-box protein 3): biochemical pActivity 4.55
- PTGS2 (prostaglandin-endoperoxide synthase 2): inhibitor; drug target
- HRH3 (histamine receptor H3): biochemical pActivity 4.63
- CYP1A2 (cytochrome P450 family 1 subfamily A member 2): biochemical pActivity 5.3
- ADRA2A (adrenoceptor alpha 2A): biochemical pActivity 5.38
- KCNH2 (potassium voltage-gated channel subfamily H member 2): biochemical pActivity 5.23
- OPRM1 (opioid receptor mu 1): biochemical pActivity 4.7
- DRD3 (dopamine receptor D3): biochemical pActivity 6.3
- DRD1 (dopamine receptor D1): biochemical pActivity 5.38
- HTR1A (5-hydroxytryptamine receptor 1A): biochemical pActivity 5.61
- GUCY1B2 (guanylate cyclase 1 soluble subunit beta 2 (pseudogene)): biochemical pActivity 5.99
- GUCY1A2 (guanylate cyclase 1 soluble subunit alpha 2): biochemical pActivity 5.99

Compound: BENZYDAMINE
